Phenotype: FYPO:0010009
Species: Schizosaccharomyces pombe
Database: PomBase single-locus phenotype annotations
Identifier: FYPO:0010009

Genes whose perturbation gives this phenotype (5):
- gtr1 (Gtr1/RagA G protein Gtr1): gtr1delta (deletion, microscopy) PMID:26689777
- gtr2 (RagC/D GTPase Gtr2): gtr2delta (deletion, microscopy) PMID:26689777
- lam2 (guanyl-nucleotide exchange factor Lam2): lam2delta (deletion, microscopy) PMID:26689777
- npr2 (Npr2/3 complex subunit Npr2): npr2::kanMX4 (disruption, Null, microscopy) PMID:26689777; npr2::ura4+ (disruption, Null, microscopy) PMID:26689777
- npr3 (Npr2/3 complex subunit Npr3): npr3delta (deletion, microscopy) PMID:26689777
